# regulation of protein localization to synapse

Organism: Sus scrofa
Source: Gene Ontology annotations
Aspect: biological process
Evidence codes: IEA electronic annotation

Any process that modulates the frequency, rate or extent of protein localization to synapse.

Genes annotated directly (1):
- ABHD17B (abhydrolase domain containing 17B, depalmitoylase): involved in, IEA

Further genes annotated to more specific terms (14):
- ADAM10 (ADAM metallopeptidase domain 10)
- ARHGAP44 (Rho GTPase activating protein 44)
- GPC4 (glypican 4)
- GPC6 (glypican 6)
- GRIPAP1 (GRIP1 associated protein 1)
- IQSEC2 (IQ motif and Sec7 domain ArfGEF 2)
- NBEA (neurobeachin)
- NETO1 (neuropilin and tolloid like 1)
- NETO2 (neuropilin and tolloid like 2)
- OGT (O-linked N-acetylglucosamine (GlcNAc) transferase)
- RAP1A (RAP1A, member of RAS oncogene family)
- TMEM108 (transmembrane protein 108)
- TRAF6 (TNF receptor associated factor 6)
- VPS26B (VPS26 retromer complex component B)

Identifier: GO:1902473
Synonyms: regulation of protein localisation to synapse
Parent terms: is a regulation of protein localization
Regulates: regulates protein localization to synapse
Child terms with annotated genes: regulation of neurotransmitter receptor localization to postsynaptic specialization membrane (12); regulation of neurotransmitter receptor transport, endosome to postsynaptic membrane (2)
